Organism: Homo sapiens
Source: DoRothEA, low-confidence levels D and E
Confidence scale: A (highest, curated) to E (lowest, predicted from motifs or co-expression)

Confidence D, negative mode of regulation (2):
- FASLG (Fas ligand)
- SCD5 (stearoyl-CoA desaturase 5)

Confidence D, positive mode of regulation (17):
- FAS (Fas cell surface death receptor)
- MPZ (myelin protein zero)
- GJB1 (gap junction protein beta 1)
- HOXA2 (homeobox A2)
- IL6 (interleukin 6)
- IGF2 (insulin like growth factor 2)
- FASN (fatty acid synthase)
- PTGS2 (prostaglandin-endoperoxide synthase 2)
- DDX20 (DEAD-box helicase 20)
- HOXB2 (homeobox B2)
- ABCB1 (ATP binding cassette subfamily B member 1)
- IDO1 (indoleamine 2,3-dioxygenase 1)
- LIF (LIF interleukin 6 family cytokine)
- CDKN2A (cyclin dependent kinase inhibitor 2A)
- SPINT1 (serine peptidase inhibitor, Kunitz type 1)
- BSG (basigin (Ok blood group))
- TP73 (tumor protein p73)

Transcription factor: EGR2 (early growth response 2)
